Organism: Homo sapiens
Source: Harmonizome dataset DisGeNET Gene-Disease Associations
Set type: disease
Association: gene-disease associations curated from genetic association studies
Measurement: genetic association by data aggregation from genome-wide association and other genetic association studies

Genes (186):
XBP1 OLIG2 POMC PLA2R1 SLC22A3 APPL2 MACROD2 ABLIM1 OPRK1 PRPF4 CHCHD3 DNASE1L3 COLEC12 CXCR4 LRMDA PON1 TMPRSS7 PRL FHIT EPB41 SLC6A3 CFTR CTNNA3 BCHE SAMD4A
QSOX1 DRD4 FRMD4A SLC6A4 PRKCE RAD51B NPY EIPR1 BCAR3 INSR CD274 SLC10A2 PARVA SLC2A13 SLC18A2 MSRA CSMD1 SGSM3 CCDC91 MAG CREM HSPA12A FHOD3 KRT7 C5orf63
ABCC4 GABRB3 AKAP7 OXTR OPRD1 MAOA CHRNA5 SAR1A MYO5C TIAM2 BDNF COMT SIGMAR1 PATJ ETV6 DNER CERS6 CNP MPC1 OR51E1 XPO6 HOMER2 ADARB2 NME7 PDYN
GRM7 CSMD3 PACS1 TENM2 PLG SEMA6D GABRA2 HTR2C PBX1 XKR4 ZFYVE9 AZI2 ANO4 ATP1B1 FLOT2 NRCAM GBA3 POLR1D GRIK2 RTL6 CYBB SLK MT1E SYNE1 DDX53
DSCAM NAT1 CYP2D6 LDLRAD3 RHBDD3 WASF1 ABAT DBH MAOB ASTN1 CHRM2 PIWIL1 PLAT BPIFA2 FAM184B CHD1L CDH13 BTBD8 APOE CNR2 ZNF606 ESR1 FKBP15 HTR1B CSRNP3
DDX1 EPCAM IL16 PCDH15 ACACA MGLL GRM5 SPMIP5 TAL1 AGBL4 SLC45A2 FAAH SNCA NCS1 DOCK1 HYCC1 PMAIP1 THSD4 DNAH8 ZNF804A LIMCH1 MPP7 CYP2C19 BMS1 KLF12
XYLT1 GRM2 PDE10A DRD3 GRIA4 EHHADH DRD2 CNR1 INSRR HOMER1 DRD5 FARP1 FGF9 TBXT MYO6 ZNF366 NPS PARP9 FAM184A OPRM1 CADPS2 MKNK1 C19orf18 CDCP1 SCLY
PRKCH AFF3 ZNF385D WDR11 TTC21B PDE1C CSRP3 ANK3 NRXN3 GH1 CXCL14

Gene set: Substance Abuse Problem
Link: https://www.disgenet.org/browser/0/1/0/C0740858
